osteomalacia
Homo sapiens, Harmonizome dataset HPO Gene-Disease Associations

A bone remodeling disease that has_material_basis_in a vitamin D deficiency which results_in softening located_in bone. (Human Disease Ontology, DOID_10573)

Link: http://compbio.charite.de/hpoweb/showterm?id=HP:0002749
Set type: phenotype
Association: gene-phenotype associations by mapping disease genes to disease phenotypes
Measurement: association by data aggregation

Genes (8):
OCRL, SLC4A1, ATP7B, SLC2A2, CLCN5, PHEX, FGF23, ALPL
